Organism: Homo sapiens
Source: miEAA, MNDR precursor

microRNAs (2):
hsa-mir-1-1, hsa-mir-206

microRNA set: Muscle diseases
